# GOBP_NUCLEOSOME_DISASSEMBLY

Organism: Mus musculus
Source: MSigDB 2026.2.Mm, GO biological process

nucleosome disassembly

Members (20):
Arid1a, Arid2, Atad2, Atad2b, Cebpg, Grwd1, H2ac25, H2bc1, Mpo, Smarca4, Smarcb1, Smarcc1, Smarcc2, Smarcd1, Smarcd2, Smarcd3, Smarce1, Ssrp1, Supt16, Tnp1

Exact source: GO:0006337
